# GOBP_REGULATION_OF_GLUCOCORTICOID_BIOSYNTHETIC_PROCESS

Organism: Homo sapiens
Source: MSigDB 2026.2.Hs, GO biological process

regulation of glucocorticoid biosynthetic process

Members (10):
BMP2 BMP5 DGKQ DKK3 H6PD MC2R NR5A2 POMC REST WNT4

Exact source: GO:0031946
